Set: regulation of endothelial cell migration
Species: Homo sapiens
Database: Harmonizome dataset GO Biological Process Annotations 2023
Description: Any process that modulates the rate, frequency, or extent of the orderly movement of an endothelial cell into the extracellular matrix to form an endothelium. (Gene Ontology, GO_0010594)
Link: http://amigo.geneontology.org/amigo/term/GO_0010594
Set type: biological process
Association: gene-biological process associations from curated gene annotations
Measurement: association by literature curation

Genes (89):
EMC10, SVBP, ACVRL1, PDCD6, FOXC2, EMP2, PRKD2, SLIT2, FGF1, CRIPTO, FLT4, EGF, PTPRM, ITGB3, BMPER, ABL1, PLPP3, NELL2, SPARC, BCAR1, BCAS3, DAB2IP, RHOB, AKT1, ANGPT4,
ITGB1BP1, PTK2, APOE, VEGFA, NELL1, SASH1, GATA3, PTN, PIK3CD, BMPR2, FUT1, NF1, PRKD1, GDF2, PTK2B, AAMP, SH3BP1, GPLD1, DLL4, GRN, BMP4, ATOH8, CALR, GFUS, SP100,
SMOC2, EDN1, THBS1, EPHA2, ZNF580, ADAMTS9, BMP10, WNT5A, KRIT1, ADGRB1, SCARB1, PIK3CG, ZC3H12A, RAC1, ETS1, ROCK2, PRKCA, CEACAM1, GPI, ANXA3, RIN2, ANGPT1, PROX1, KDR, TEK,
PIK3CB, DNAJA4, DCN, APOH, AGT, NR2F2, FOXP1, PRCP, SYNJ2BP, GLUL, RRAS, FGF2, STC1, RHOJ
